Organism: Canis lupus familiaris
Source: Gene Ontology annotations
Aspect: molecular function
Evidence codes: IBA biological aspect of ancestor; IEA electronic annotation

Genes annotated directly (1):
- RDH13 (retinol dehydrogenase 13): enables, IBA; IEA

Genes annotated directly: enables, IEA (7):
- AKR1B1 (aldo-keto reductase family 1 member B)
- DHRS3 (dehydrogenase/reductase 3)
- RDH10 (retinol dehydrogenase 10)
- RDH11 (retinol dehydrogenase 11)
- RDH12 (retinol dehydrogenase 12)
- RDH14 (retinol dehydrogenase 14)
- RDH8 (retinol dehydrogenase 8)

GO term: all-trans-retinol dehydrogenase (NADP+) activity
Catalysis of the reaction: all-trans-retinol + NADP+ = all-trans-retinal + NADPH + H+.
Identifier: GO:0052650
Synonyms: NADP-retinol dehydrogenase activity
Parent terms: is a alcohol dehydrogenase (NADP+) activity
